# ZNF480 (zinc finger protein 480)

Organism: Homo sapiens
Source: ChEA3 tissue library, lymphatic
Content: genes co-expressed with the factor in samples of this tissue

Co-expressed genes (300):
SCAF11, ATRX, ZNF37A, ZNF253, ZNF644, CEP162, ZNF33A, KRABD5, TEX35, DMXL1, ZNF780A, PHIP, PGBD2, AKAP10, ESCO1, CYP46A1, OMA1, ZNF782, ZNF737, AKAP9, ZNF776, ATP2B1, KCNV1, CENPC, ANKRD12,
SPG11, ZNF493, ZNF678, PPIP5K2, ZNF670-ZNF695, RESF1, CNTRL, DTWD2, NEMF, NCOA3, POU5F2, SHPRH, CCDC90B, NOPCHAP1, EPPIN, PTP4A1P3, KRR1, DOP1A, RP11-1264N5.1, ZNF268, CEP350, TIGD1, AGGF1, MORC3, ZNF660,
ZNF100, BRWD1, BPTF, L2HGDH, VPS13C, SMC6, SMAD2, VPS13B, AC159540.14, XRCC2, USP34, MIS18BP1, JMJD1C, AC008072.1, APPL1, FGF13, ZNF138, ZNF254, ZNF233, GDAP2, CAPS2, CNOT2, BOD1L1, CHD9, ALG11,
MARCHF1, FBXO15, TCEANC2, RSF1, UBE3A, LINC02898, INTU, ZNF510, SRD5A1, CCDC169, ATR, AFF3, ZSCAN12, ZNF800, GIN1, ERBIN, ZSCAN30, ZNF780B, TRNT1, ZNF107, CLN5, TRAPPC3L, RAD51B, CYB5R5, TRDMT1,
TECRL, ZNF726, B4GALNT2, C5orf63, ZNF708, MYLK3, RPL21P32, CCDC125, TUT7, MTND5P5, GADL1, ZNF585A, DCLRE1C, PHKB, TAS2R30, ZNF66, MGA, CLHC1, CHD6, ZNF484, ZNF33BP1, DZIP3, BLTP1, CTD-2245F17.3, ZNF566,
ZNF141, ARID4A, SP100, NBPF10, TRIP11, DOCK11, ZNF528, ZNF826P, SETX, ZC3H11D, PCDHA4, ZNF441, TBC1D5, FRK, BCLAF1, STAG1, ZNF37BP, ZNF594, ZNF260, ZNF621, CYB5R4, ZNF91, NEK1, ZBTB20, ZNF626,
MBD5, QTRT2, RPAP2, KRIT1, ZNF418, PLXNC1, ERGIC2, AC092881.1, TLR1, STRBP, RP11-157K17.5, SLX4IP, KDM5A, ATAD2B, ARL11, DNAJB14, MLANA, ZNF419, FBXW7, ACAP2, N4BP2L2, RABGAP1L, RP11-313J2.1, BIRC6, SHOC2,
INVS, ZNF674, HTN3, ZDHHC15, WDR33, ADAM32, ANKRD44, TASL, INIP, GPALPP1, KDM4C, RP11-567O18.1, PDS5B, ZNF195, STX7, TBCK, LDHAL6CP, EFHC1, ZBTB1, ZNF471, SP140, ALMS1, THOC2, ZNF680, RP11-10L12.2,
DPH6, RNF169, ARID4B, RPS4XP5, ZNF148, MAP3K1, TMEM14EP, DIP2B, ZNF506, DAPP1, AC003989.4, GLRA3, GRK3, BAZ2B, CTD-2179L22.1, NHLRC3, KCNMB3, DDHD1, DENND4A, TPRXL, RIPOR2, AC007790.4, RGPD8, RP11-102M11.1, ATP5F1AP10,
MAB21L3, LHFPL5, TMED8, ZNF880, AASDH, SMG1P3, SHISA9, TET2, ZNF160, NRDE2, TMEM154, ZNF248, ZNF610, PCDHGA8, ZNF587P1, USP15, FBXO22, TAOK3, PUS7L, ZNF285, PDE12, ARL17B, ZFP62, QRSL1, ZNF793,
NSFP1, MPV17L, CWC22, PBRM1, TLR6, ZNF790, THUMPD1, RP11-9J18.1, DDX6, ZNF207, AC069063.2, PPP5D1P, ZNF860, ZNF675, LRRK2, MYCBP2, RP11-124L9.2, PPP4R3B, TAF8, ATF7IP, ZNF585B, CDC40, TMEM182, CLASP2, TUT4,
WDPCP, CCDC144A, ZNF407, ZNF546, ZNF559-ZNF177, ATP9B, ZNF85, CDK14, DNAJC24, XRRA1, PRORP, NHLRC2, NCOR1, SCAND3P1, SECISBP2L, RNF216P1, RHBDD1, BCL2, NGLY1, ARHGAP24, RP11-255H23.2, PPP1R12A, ZNF354C, ZNF829, HDAC9
